Organism: Homo sapiens
Source: DSigDB
Evidence: kinase inhibitor profiling, MRC panel

Targets (9):
- BRSK2 (BR serine/threonine kinase 2): 12.0% of control activity at 0.10uM
- CHEK2 (checkpoint kinase 2): 7.0% of control activity at 0.01uM; 0.0% of control activity at 0.10uM
- FLT1 (fms related receptor tyrosine kinase 1): 13.0% of control activity at 0.10uM
- MAP2K1 (mitogen-activated protein kinase kinase 1): 7.0% of control activity at 0.10uM
- MAPK15 (mitogen-activated protein kinase 15): 7.0% of control activity at 0.10uM
- MARK3 (microtubule affinity regulating kinase 3): 14.0% of control activity at 0.10uM
- MELK (maternal embryonic leucine zipper kinase): 9.0% of control activity at 0.10uM
- PRKAA2 (protein kinase AMP-activated catalytic subunit alpha 2): 7.0% of control activity at 0.10uM
- STK3 (serine/threonine kinase 3): 10.0% of control activity at 0.10uM

Compound: BX-517
